Organism: Homo sapiens
Source: miEAA, miRTarBase mature

microRNAs (121):
hsa-miR-552-3p, hsa-miR-8082, hsa-miR-6088, hsa-miR-3155a, hsa-miR-6823-5p, hsa-miR-342-3p, hsa-miR-5586-5p, hsa-miR-5693, hsa-miR-98-5p, hsa-miR-6086, hsa-miR-5698, hsa-miR-143-5p, hsa-miR-515-5p, hsa-miR-7151-3p, hsa-miR-6773-3p, hsa-miR-4731-5p, hsa-miR-421, hsa-miR-302a-3p, hsa-miR-1295b-3p, hsa-miR-5587-5p, hsa-miR-548ac, hsa-miR-3135b, hsa-miR-338-3p, hsa-miR-6778-3p, hsa-miR-3652,
hsa-miR-6499-3p, hsa-miR-193b-3p, hsa-miR-520a-3p, hsa-miR-548z, hsa-miR-6801-5p, hsa-miR-4707-3p, hsa-miR-6514-5p, hsa-miR-520g-3p, hsa-miR-6793-3p, hsa-miR-4530, hsa-miR-20a-5p, hsa-miR-1247-3p, hsa-miR-4309, hsa-miR-548bb-3p, hsa-miR-20b-5p, hsa-miR-4716-5p, hsa-miR-8485, hsa-let-7a-5p, hsa-miR-4500, hsa-let-7c-5p, hsa-miR-4770, hsa-miR-455-3p, hsa-miR-302e, hsa-miR-1289, hsa-miR-8055,
hsa-miR-519e-5p, hsa-miR-302b-3p, hsa-miR-4454, hsa-miR-512-3p, hsa-miR-519d-3p, hsa-let-7g-5p, hsa-miR-4534, hsa-miR-3927-3p, hsa-miR-520d-3p, hsa-miR-136-5p, hsa-miR-520e-3p, hsa-miR-4294, hsa-miR-215-3p, hsa-miR-6516-5p, hsa-miR-3155b, hsa-miR-6831-5p, hsa-miR-6506-5p, hsa-miR-3934-5p, hsa-miR-500b-3p, hsa-miR-520b-3p, hsa-let-7d-5p, hsa-miR-6879-3p, hsa-miR-4451, hsa-let-7b-5p, hsa-miR-619-5p,
hsa-miR-548d-3p, hsa-miR-186-3p, hsa-miR-377-3p, hsa-miR-302d-3p, hsa-miR-150-5p, hsa-miR-504-3p, hsa-miR-106a-5p, hsa-miR-7161-5p, hsa-miR-372-3p, hsa-miR-4708-5p, hsa-miR-548as-3p, hsa-let-7f-5p, hsa-miR-4458, hsa-miR-4743-3p, hsa-let-7i-5p, hsa-miR-93-5p, hsa-miR-6888-3p, hsa-miR-4430, hsa-miR-302c-3p, hsa-miR-629-3p, hsa-miR-6799-5p, hsa-miR-520h, hsa-miR-548u, hsa-miR-373-3p, hsa-miR-520c-3p,
hsa-miR-6807-5p, hsa-miR-17-5p, hsa-miR-3622b-5p, hsa-miR-3664-5p, hsa-let-7e-5p, hsa-miR-4524b-3p, hsa-miR-106b-5p, hsa-miR-143-3p, hsa-miR-484, hsa-miR-526b-3p, hsa-miR-5089-5p, hsa-miR-5694, hsa-miR-548h-3p, hsa-miR-122-5p, hsa-miR-6771-3p, hsa-miR-3198, hsa-miR-377-5p, hsa-miR-5589-5p, hsa-miR-6504-3p, hsa-miR-4781-3p, hsa-miR-3120-5p

microRNA set: ACOT9
